# PMC3698521-supp Jem.20120812 JEM 20120812 sm.pdf-25-CAMK1D CAMK1D

Organism: Homo sapiens
Source: Enrichr library Rummagene kinases
Set type: gene sets mined from supplementary tables of open-access papers
Resource: https://rummagene.com/

Genes (31):
ACYP1, AIF1L, AK9, ANKRA2, CCDC82, CUL2, DPP4, DYNLT1, E2F8, GM2A, HOXA2, IFIT1, IFIT1B, INPP5K, IQCK, MAPDA, NACA, NDUFA12, NPAT, NRBP2, NTPCR, PCGF2, PEX19, RAB8B, RPL6,
SMAGP, SSR2, TMEM67, TRAPPC4, TROAP, ZNF418

Study: PMC3698521
